DisGeNET
Organism: Homo sapiens
Source: Enrichr
Each entry lists genes associated with a disease.

POMC, HSD17B4, CRH, TSC2, TSC1, UPB1 (spasmus nutans)
EGR1, TGFB1, CD82, FGFR1, E2F3, CIP2A, TSC1 (stage, bladder cancer)
ABCB4, EGR2, BCL6, SEMG1, CRY1 (stage, chronic lymphocytic leukemia)
RN7SL263P, STOML1, MPZ, SLC2A1, SLC4A1, STOM, ABCG5 (stomatocytic anemia)
EFNB1, UROD, TNFRSF8, AFP, HTC2, ALK, PLAC4 (trisomy 2)
CILK1, PRKACG, ILK, PBK, TLK1, MAP3K14, CDK15, CDK16 (vascular ischemia)
F7, COX8A, F8, PRB2, VWF, MPL, GP1BA, ADAMTS13 (von Willebrand Disease, Type 2B)
ANO2, COX8A, F8, SELP, VWF, NHS, GP6, BAAT (von Willebrand Disease, Type 3)
LINC02145, TSPAN9, SCARA5, STXBP5, VWF, STAB2, ADAMTS13, ABO (von Willebrand's factor (lab test))
